Gene signatures from one study
Organism: Mus musculus
Source: MSigDB 2026.2.Mm, chemical and genetic perturbations

8 genes: Adam28, Apod, Dazl, Mdk, Otx1, Pip5k1a, Prm1, Tfpi
These are: Down-regulated genes in medulloblastoma tumors from heterozygotic CXCR6 knockout mice compared to those from PTCH1 heterozygotic knockout mice. Source: Table 2S: log-ratio < 0.
Set name: SASAI_TARGETS_OF_CXCR6_AND_PTCH1_DN

15 genes: Slc1a5, Plcb4, Rnf112, Uqcr10, Mndal, Ppfia4, Gm40892, Foxd1, Otx2, Iffo2, Vgf, Ttr, L1cam, Xist, Gdpd3
These are: Up-regulated genes in medulloblastoma tumors from heterozygotic CXCR6 knockout mice compared to those from PTCH1 heterozygotic knockout mice. Source: Table 2S: log-ratio > 0.
Set name: SASAI_TARGETS_OF_CXCR6_AND_PTCH1_UP

Publication: Sasai K et al., PMID 17413002
Datasets: GSE7212
Abstract: The sonic hedgehog (Shh) pathway is activated in approximately 30% of human medulloblastoma resulting in increased expression of downstream target genes. In about half of these cases, this has been shown to be a consequence of mutations in regulatory genes within the pathway, including Ptc1, Smo, and Sufu. However, for some tumors, no mutations have been detected in known pathway genes. This suggests that either mutations in other genes promote tumorigenesis or that epigenetic alterations increase pathway activity in these tumors. Here, we report that 3% to 4% of mice lacking either one or both functional copies of Cxcr6 develop medulloblastoma. Although CXCR6 is not known to be involved in Shh signaling, tumors derived from Cxcr6 mutant mice expressed Shh pathway target genes including Gli1, Gli2, Ptc2, and Sfrp1, indicating elevated pathway activity. Interestingly, the level of Ptc1 expression was decreased in tumor cells although two normal copies of Ptc1 were retained. This implies that reduced CXCR6 function leads to suppression of Ptc1 thereby increasing Smoothened function and promoting tumorigenesis. We used a direct transplant model to test the sensitivity of medulloblastoma arising in Cxcr6 mutant mice to a small-molecule inhibitor of Smoothened (HhAntag). We found that transplanted tumors were dramatically inhibited in mice treated for only 4 days with HhAntag. These findings suggest that HhAntag may be effective against tumors lacking mutations in known Shh pathway genes.
